TEK (TEK receptor tyrosine kinase)
Homo sapiens, KEA3, STRING.bind library

Content: physical partners from STRING

Interacting proteins (59):
ANG, ANGPT1, ANGPT2, ANGPT4, ANOS1, BCL2L1, CBL, CBLB, CBLC, DOK2, DOK4, ENTHD1, EPN1, EPN2, EPN3, FLRT3, GRAP, GRAP2, GRAPL, GRB10, GRB14, GRB2, GRB7, ITGA5, ITGB1,
KL, KLB, LCT, LCTL, LRRK1, LRRK2, MAPK3, NCK1, NCK2, NRP1, PDGFA, PDGFB, PECAM1, PFKFB4, PIK3CA, PIK3CB, PIK3R1, PIK3R2, PLCG1, PLCG2, PTPN11, PTPRQ, RPS27A, SHC1, SHC2,
SHC3, SHC4, SOCS1, SOS1, TIE1, TNIP2, VEGFA, VEGFC, VPS51
